Ventricular radial glial cell, Cortex
Homo sapiens, CellMarker 2.0

Papers: Multimodal profiling of the transcriptional regulatory landscape of the developing mouse cortex identifies Neurog2 as a key epigenome remodeler. Nature neuroscience 2022 (PMID 35132236)
Tissue: Cortex
Condition: normal

Marker genes (3):
- CCN2 (cellular communication network factor 2): experiment (PMID 35132236)
- CCN1 (cellular communication network factor 1): experiment (PMID 35132236)
- FBXO32 (F-box protein 32): experiment (PMID 35132236)
